Organism: Homo sapiens
Source: miEAA, GO Annotations indirect mature

microRNAs (91):
- hsa-miR-4639-3p
- hsa-miR-34b-3p
- hsa-miR-6867-5p
- hsa-miR-5698
- hsa-miR-193b-5p
- hsa-miR-4667-3p
- hsa-miR-186-3p
- hsa-miR-504-3p
- hsa-miR-3622b-5p
- hsa-miR-3685
- hsa-miR-5006-3p
- hsa-miR-3929
- hsa-miR-7160-5p
- hsa-miR-1303
- hsa-miR-6741-3p
- hsa-miR-363-5p
- hsa-miR-940
- hsa-miR-924
- hsa-miR-6823-5p
- hsa-miR-5009-3p
- hsa-miR-6745
- hsa-miR-335-5p
- hsa-miR-3652
- hsa-miR-4446-5p
- hsa-miR-4701-5p
- hsa-miR-6812-3p
- hsa-miR-1470
- hsa-miR-1267
- hsa-miR-125a-3p
- hsa-miR-411-5p
- hsa-miR-937-5p
- hsa-miR-6884-5p
- hsa-miR-1307-3p
- hsa-miR-203b-3p
- hsa-miR-143-5p
- hsa-miR-574-5p
- hsa-miR-197-3p
- hsa-miR-485-5p
- hsa-miR-4722-5p
- hsa-miR-627-5p
- hsa-miR-492
- hsa-miR-3664-5p
- hsa-miR-6499-3p
- hsa-miR-3934-5p
- hsa-miR-642a-5p
- hsa-miR-4768-3p
- hsa-miR-6794-3p
- hsa-miR-4454
- hsa-miR-7107-5p
- hsa-miR-4649-3p
- hsa-miR-150-5p
- hsa-miR-6500-3p
- hsa-miR-5690
- hsa-miR-3614-5p
- hsa-miR-4698
- hsa-miR-764
- hsa-miR-888-5p
- hsa-miR-21-5p
- hsa-miR-4755-5p
- hsa-miR-6880-5p
- hsa-miR-215-3p
- hsa-miR-4638-5p
- hsa-miR-6832-5p
- hsa-miR-4478
- hsa-miR-451b
- hsa-miR-1915-3p
- hsa-miR-5693
- hsa-miR-8081
- hsa-miR-3650
- hsa-miR-367-5p
- hsa-miR-18a-3p
- hsa-miR-6501-5p
- hsa-miR-6893-5p
- hsa-miR-122-5p
- hsa-miR-4423-5p
- hsa-miR-4716-5p
- hsa-miR-6808-5p
- hsa-miR-3135b
- hsa-miR-483-5p
- hsa-miR-7158-3p
- hsa-miR-1248
- hsa-miR-4695-3p
- hsa-miR-204-5p
- hsa-miR-1304-3p
- hsa-miR-744-3p
- hsa-miR-526b-5p
- hsa-miR-6764-5p
- hsa-miR-384
- hsa-miR-1234-3p
- hsa-miR-218-5p
- hsa-miR-4430

microRNA set: N-acetylneuraminate metabolic process (GO:0006054)
